Disease: Pancreatic Neoplasm
Species: Homo sapiens
Database: DisGeNET, all sources
UMLS: C0030297
Class: Neoplastic Process

Score 0.3 or more (102):
- TP53 (tumor protein p53)
- CDKN2A (cyclin dependent kinase inhibitor 2A)
- KRAS (KRas proto-oncogene, GTPase)
- SMAD4 (SMAD family member 4)
- BRCA2 (BRCA2 DNA repair associated)
- BRCA1 (BRCA1 DNA repair associated)
- STK11 (serine/threonine kinase 11)
- PTEN (phosphatase and tensin homolog)
- TERT (telomerase reverse transcriptase)
- APC (APC regulator of Wnt signaling pathway)
- PALB2 (partner and localizer of BRCA2)
- SPINK1 (serine peptidase inhibitor Kazal type 1)
- TSC2 (TSC complex subunit 2)
- BAP1 (BRCA1 associated deubiquitinase 1)
- EGFR (epidermal growth factor receptor)
- HIF1A (hypoxia inducible factor 1 subunit alpha)
- STAT3 (signal transducer and activator of transcription 3)
- WT1 (WT1 transcription factor)
- CXCL8 (C-X-C motif chemokine ligand 8)
- PDX1 (pancreatic and duodenal homeobox 1)
- MEN1 (menin 1)
- CTNNB1 (catenin beta 1)
- MMP2 (matrix metallopeptidase 2)
- TGFB1 (transforming growth factor beta 1)
- CD44 (CD44 molecule (IN blood group))
- CDH1 (cadherin 1)
- MMP9 (matrix metallopeptidase 9)
- SSTR2 (somatostatin receptor 2)
- PLAU (plasminogen activator, urokinase)
- PTGS2 (prostaglandin-endoperoxide synthase 2)
- NRP1 (neuropilin 1)
- MSLN (mesothelin)
- ATM (ATM serine/threonine kinase)
- GADD45A (growth arrest and DNA damage inducible alpha)
- PPARG (peroxisome proliferator activated receptor gamma)
- SST (somatostatin)
- PALLD (palladin, cytoskeletal associated protein)
- RNF43 (ring finger protein 43)
- AKT2 (AKT serine/threonine kinase 2)
- PTCH1 (patched 1)
- RB1 (RB transcriptional corepressor 1)
- SOD2 (superoxide dismutase 2)
- TGM2 (transglutaminase 2)
- TNF (tumor necrosis factor)
- TNFSF10 (TNF superfamily member 10)
- DAXX (death domain associated protein)
- NR5A2 (nuclear receptor subfamily 5 group A member 2)
- KDR (kinase insert domain receptor)
- LDHA (lactate dehydrogenase A)
- EPCAM (epithelial cell adhesion molecule)
- MYC (MYC proto-oncogene, bHLH transcription factor)
- FXYD3 (FXYD domain containing ion transport regulator 3)
- PTHLH (parathyroid hormone like hormone)
- RAP1GAP (RAP1 GTPase activating protein)
- MAP2K4 (mitogen-activated protein kinase kinase 4)
- SSTR1 (somatostatin receptor 1)
- TYMS (thymidylate synthetase)
- TFPI2 (tissue factor pathway inhibitor 2)
- IL24 (interleukin 24)
- CD24 (CD24 molecule)
- ABO (ABO, alpha 1-3-N-acetylgalactosaminyltransferase and alpha 1-3-galactosyltransferase)
- AHR (aryl hydrocarbon receptor)
- ATRX (ATRX chromatin remodeler)
- AXL (AXL receptor tyrosine kinase)
- BCL2L1 (BCL2 like 1)
- KLF5 (KLF transcription factor 5)
- CDK4 (cyclin dependent kinase 4)
- CLPTM1 (CLPTM1 regulator of GABA type A receptor forward trafficking)
- CNR1 (cannabinoid receptor 1)
- CNR2 (cannabinoid receptor 2)
- DPYD (dihydropyrimidine dehydrogenase)
- TYMP (thymidine phosphorylase)
- SLC29A1 (solute carrier family 29 member 1 (Augustine blood group))
- EP300 (EP300 lysine acetyltransferase)
- EFEMP1 (EGF-like fibulin extracellular matrix protein 1)
- FGF13 (fibroblast growth factor 13)
- GAGE1 (G antigen 1)
- NR4A1 (nuclear receptor subfamily 4 group A member 1)
- IFNA1 (interferon alpha 1)
- IFNA2 (interferon alpha 2)
- IFNA5 (interferon alpha 5)
- LY6E (lymphocyte antigen 6 family member E)
- NFKBIA (NFKB inhibitor alpha)
- RAD51 (RAD51 recombinase)
- RBBP8 (RB binding protein 8, endonuclease)
- CCL20 (C-C motif chemokine ligand 20)
- SSTR3 (somatostatin receptor 3)
- SYCP1 (synaptonemal complex protein 1)
- VEGFB (vascular endothelial growth factor B)
- TP63 (tumor protein p63)
- TNFRSF10B (TNF receptor superfamily member 10b)
- CFLAR (CASP8 and FADD like apoptosis regulator)
- BCAR1 (BCAR1 scaffold protein, Cas family member)
- ANXA10 (annexin A10)
- FOXP1 (forkhead box P1)
- ETAA1 (ETAA1 activator of ATR kinase)
- SUGCT (succinyl-CoA:glutarate-CoA transferase)
- ZNRF3 (zinc and ring finger 3)
- RABL3 (RAB, member of RAS oncogene family like 3)
- MIR1179 (microRNA 1179)
- LINC00673 (long independently transcribed non-coding RNA 673)
- CCAT1 (colon cancer associated transcript 1)

Score 0.1 to 0.3 (54):
- EZH2 (enhancer of zeste 2 polycomb repressive complex 2 subunit)
- MET (MET proto-oncogene, receptor tyrosine kinase)
- TGFA (transforming growth factor alpha)
- MTOR (mechanistic target of rapamycin kinase)
- APOE (apolipoprotein E)
- CCKAR (cholecystokinin A receptor)
- CCKBR (cholecystokinin B receptor)
- E2F1 (E2F transcription factor 1)
- FLT3LG (fms related receptor tyrosine kinase 3 ligand)
- CCND1 (cyclin D1)
- MDM2 (MDM2 proto-oncogene)
- PRKAR1A (protein kinase cAMP-dependent type I regulatory subunit alpha)
- VHL (von Hippel-Lindau tumor suppressor)
- CDKN2B (cyclin dependent kinase inhibitor 2B)
- FLI1 (Fli-1 proto-oncogene, ETS transcription factor)
- MGMT (O-6-methylguanine-DNA methyltransferase)
- CHEK2 (checkpoint kinase 2)
- BARD1 (BRCA1 associated RING domain 1)
- CLCNKB (chloride voltage-gated channel Kb)
- DKC1 (dyskerin pseudouridine synthase 1)
- EWSR1 (EWS RNA binding protein 1)
- GCGR (glucagon receptor)
- MC1R (melanocortin 1 receptor)
- MITF (melanocyte inducing transcription factor)
- MRE11 (MRE11 double strand break repair nuclease)
- MUC1 (mucin 1, cell surface associated)
- MUC4 (mucin 4, cell surface associated)
- NBN (nibrin)
- NOTCH3 (notch receptor 3)
- PARN (poly(A)-specific ribonuclease)
- PDGFRB (platelet derived growth factor receptor beta)
- RAD51C (RAD51 paralog C)
- RAD51D (RAD51 paralog D)
- SLC12A3 (solute carrier family 12 member 3)
- TERC (telomerase RNA component)
- TSC1 (TSC complex subunit 1)
- TTK (TTK protein kinase)
- COL14A1 (collagen type XIV alpha 1 chain)
- VEGFA (vascular endothelial growth factor A)
- RAD50 (RAD50 double strand break repair protein)
- POT1 (protection of telomeres 1)
- TINF2 (TERF1 interacting nuclear factor 2)
- RTEL1 (regulator of telomere elongation helicase 1)
- TERF2IP (TERF2 interacting protein)
- WRAP53 (WD repeat containing antisense to TP53)
- NOP10 (NOP10 ribonucleoprotein)
- NHP2 (NHP2 ribonucleoprotein)
- ACD (ACD shelterin complex subunit and telomerase recruitment factor)
- STK33 (serine/threonine kinase 33)
- USB1 (U6 snRNA biogenesis phosphodiesterase 1)
- AAGAB (alpha and gamma adaptin binding protein)
- CTC1 (CST telomere replication complex component 1)
- BRIP1 (BRCA1 interacting DNA helicase 1)
- NEK8 (NIMA related kinase 8)

Score below 0.1, mostly text-mined (608):
PIK3CA, IL6, F3, S100A4, CXCR4, AGER, AKT1, BCL2, EGF, GNAS, GSK3B, ITGB1, PIK3CB, PIK3CG, RAC1, CD274, BIRC5, BNIP3, CDKN1B, ERBB2, F2RL1, NFKB1, PIK3CD, S100P, SHH,
LEPQTL1, PIM3, XIAP, CASP3, CCN2, DCN, ATN1, FOXM1, GDNF, GPC1, HGF, IGF1, IL1A, IL1B, MMP14, MUC5AC, NTRK1, PCNA, PLAUR, MAPK1, RELA, SDC1, SFRP1, TWIST1, VEGFC,
PSCA, NOX4, SLC39A4, ACVRL1, ALB, ALOX5, ANXA2, FASLG, BRAF, RUNX3, CDKN1C, CEACAM5, LTB4R, NQO1, ELK3, ERBB4, ERCC2, F2R, FGF2, FN1, GAST, GCG, GHRH, GLI1, GLP1R,
GPI, GSN, HMOX1, HES1, HSPA5, HSP90AA1, IGF1R, IL2, IL4, IL13, ILK, ITGA6, JUN, LCN2, SMAD1, MMP7, MSX2, MTAP, MUC2, MUC6, NGFR, NPTX2, NTS, ABCB1, MAPK3,
MAPK8, MAP2K7, RET, S100A6, SCT, SFRP2, SPARC, SRC, TGFBR1, VDR, XRCC3, PDHX, IRS2, NRP2, F2RL3, CLDN1, SLC28A1, DCLK1, BAG3, AGR2, NES, COPS5, MMRN1, PALD1, LSM1,
SETD2, IL22, HDAC7, TLR9, TEX11, HHIP, C20orf181, H3P10, NAT2, ACTB, ACVR1, ACVR1B, ADAM8, ADH5, ADM, PARP1, ALDH1A1, ALDH2, ALK, ALOX15, APEX1, APLP2, APOC1, FAS, RHOC,
ARHGDIB, BMAL1, ATR, BAX, BGLAP, BMP4, BSG, BTK, BUB1, CA2, CA9, DDR1, CALB2, CALR, CASP1, CASP8, CAV1, CCK, CCNE1, CD34, ENTPD5, CD40, CD47, CDA, CDC25B,
CDKN2D, CDX2, CEBPA, CHGA, CHKA, CHUK, CCR6, CCR7, ABCC2, COL11A2, COX8A, CLDN4, CLDN7, CPOX, CRMP1, CS, MAPK14, CSF1, CSF2, CSF3, CSPG4, CST1, CST6, CTNNA1, CTNND1,
CTSB, CTSD, CYP1A2, CYP2B6, DCC, DDIT3, DHODH, DNM2, DPP4, DUSP1, DUSP4, DUSP6, ECT2, EEF1B2P2, EEF1G, EIF5A, EMD, MARK2, ENG, EPAS1, EPHB1, EPHB2, ERCC1, ESR1, ETS1,
ETV4, F10, FANCA, FANCC, FANCG, FAT1, FGF7, FGF10, FGFR2, FHIT, VEGFD, FOXO1, FOXO3, FLT1, FLT4, FUT2, GABBR1, GABPA, GABRB3, GATA3, GATA4, GATA6, GCY, GEM, GH1,
GJB2, GLS, GOT2, SFN, GP2, GPER1, GSK3A, GSTP1, GUCY2F, HGFAC, NRG1, HK2, HMGB1, ONECUT1, HP, HRAS, AGFG1, HSF1, ICAM1, ID1, IFNAR1, IFNAR2, IFNB1, IFNG, IGFBP2,
CCN1, IHH, IL3, IL4R, IL6R, IL6ST, CXCR2, IRF2, IRS1, ITGA1, ITGA2, JAK1, JAK2, KIT, KRT8, LGALS1, LGALS3, LIF, LOX, LUM, TACSTD2, SMAD2, SMAD7, MAG, MAGEA3,
MBD1, MDK, MAP3K1, MAP3K5, KMT2A, MME, MMP10, MPO, MRC1, MSH2, MSN, MT-CO2, MTHFR, MTR, MTRR, CEACAM6, NCAM1, NFATC1, NFE2L2, GNE, NME1, NNMT, NOTCH1, NRAS, NTRK3,
NTSR1, OAZ1, ODC1, OGG1, OSM, P2RX7, P2RY2, SERPINE1, PAWR, CHMP1A, PDGFA, PER1, PFKFB3, PFKFB4, SERPINB5, SERPINE2, PKM, PLAT, PLEC, PLG, PLK1, PMAIP1, PMS1, PPY, PRKCD,
PRKCZ, PRL, PROX1, PRSS1, RELN, KLK7, PTH1R, PTN, PTPN11, RAB27B, RALA, RALB, RARG, RDX, RLN2, RNASEL, ROCK1, RPL19, RPS16, RRM1, S100A1, S100A8, S100A10, S100A12, S100B,
SAA3P, SAI1, SCTR, CCL2, CXCL12, SELP, SFRP4, SFRP5, SIAH1, SKIL, SLC2A1, SLC5A5, SLC6A2, SLC16A1, SLPI, SMO, SOX2, SOX9, SOX15, SPOCK1, SPP1, SSTR5, AURKA, SYT1, TAGLN,
HNF1B, TEK, TFF1, TFF2, TFRC, TGFB2, TGFBI, TGFBR2, TGFBR3, THBS1, TIAM1, TIMP1, TMSB4X, TOP1, TP73, TRAF2, TXN, UMPS, UQCRFS1, UTRN, VAV1, VCAM1, EZR, VIP, VTN,
WNT5A, XRCC2, HMGA2, MIA, NCOA3, GATD3, ARID1A, DYSF, H4C4, SPARCL1, RECK, SORBS2, LMO4, BHLHE40, DENR, SOCS1, EIF3F, BECN1, ABCC3, RIPK1, RIOK3, PROM1, KSR1, NR1I2, IER3,
BCL10, TM4SF5, SEMA5A, EBAG9, AURKB, DLG5, PTTG1, ADGRG1, KLF4, SLIT2, ADIPOQ, COX5A, ATG5, MAGED1, GDF15, EI24, CXCL14, APOBEC3B, ISG15, IKBKE, KDM4A, DCAF1, HDAC9, EIF4A3, ABCC5,
DNM1L, KIF20A, LRPPRC, PRMT3, PAK4, SEMA3A, NDRG1, LYPLA1, CIB1, ARPC1A, TXNIP, POSTN, IGF2BP2, B3GNT2, GIPC1, KDM5B, HPSE, LYVE1, RALBP1, LILRB4, OGFR, MAP4K1, MGAT4B, MGAT4A, PHLDA1,
SIRT2, TBC1D9, SULF1, SIRT3, PSD4, AMACR, DAPK2, LDOC1, SLC7A11, PLA2G15, TFIP11, WWTR1, WSB1, CACYBP, BBC3, DKK3, GLS2, BHLHE22, TMEM97, MCAT, GMNN, ANGPTL4, A4GNT, CHST15, NT5DC3,
TRIM33, RTRAF, ZFR, WWOX, FXYD5, KRT20, ESRP1, SLC35F6, PARPBP, RCBTB1, ADI1, FBXW7, NLRP2, KDM3A, ACSS2, CCL28, MMP26, DIABLO, MUC13, RETN, CHPT1, AKR1B10, SMURF1, NDRG2, CXCL16,
KMT2C, IL21, GAS5, GORASP1, WNK1, TRPM8, SLC52A2, MCPH1, ARMC5, EHMT1, DHDDS, PDGFD, TET1, CD276, COL18A1, CLPTM1L, VMP1, REG4, EVA1A, RPAIN, NT5C1A, ACCS, OSBPL5, GATA5, PWAR1,
LINC00052, SLC5A8, BHLHA15, IDO2, B3GNT6, PTF1A, GOLGA6A, PWAR4, HRNR, MIR127, MIR137, MIR155, MIR185, MIR191, MIR204, MIR205, MIR21, MIR210, MIR214, MIR216A, MIR219A1, MIR27A, MIR374A, CERNA2, POTEF,
HOTAIR, MIR1247, MIR1271, HOTTIP, MIR4656, MYB-AS1, GATD3B, MTCO2P12
